Organism: Gallus gallus
Source: Gene Ontology annotations
Aspect: molecular function
Evidence codes: IBA biological aspect of ancestor; IEA electronic annotation

Genes annotated directly (4):
- GRIK3 (glutamate ionotropic receptor kainate type subunit 3): enables, IEA
- GRM1 (glutamate metabotropic receptor 1): enables, IBA
- GRM4 (glutamate receptor, metabotropic 4): enables, IBA
- GRM5 (glutamate receptor, metabotropic 5): enables, IBA

Further genes annotated to more specific terms (4):
GRM2, GRM3, GRM7, GRM8

GO term: adenylate cyclase inhibiting G protein-coupled glutamate receptor activity
Combining with glutamate and transmitting the signal across the membrane by activating the alpha-subunit of an associated heterotrimeric G-protein complex to inhibit downstream adenylate cyclase activity.
Identifier: GO:0001640
Synonyms: adenylyl cyclase inhibiting metabotropic glutamate receptor activity
Parent terms: is a G protein-coupled glutamate receptor activity
Child terms with annotated genes: group II metabotropic glutamate receptor activity (2); group III metabotropic glutamate receptor activity (2)
